GAD Gene-Disease Associations
Organism: Homo sapiens
Source: Harmonizome
Gene-disease associations curated from genetic association studies

## hyperlipidemias; hypertension; myocardial infarction
disease cluster belonging to disease group cardiovascular (Genetic Association Database)
Genes: ADRB1, FAS

## chronic ulcerative colitis; colitis, ulcerative; pouchitis
disease cluster belonging to disease group immune (Genetic Association Database)
Genes: IL1RN

## connective tissue diseases; hypertension, pulmonary
disease cluster belonging to disease group cardiovascular (Genetic Association Database)
Genes: ACE, AGT, AGTR1, CMA1, CYP11B2

## helicobacter infections; opportunistic infections; uremia
disease cluster belonging to disease group infection (Genetic Association Database)
Genes: HLA-DRB1

## coronary artery disease-reduced risk
disease cluster belonging to disease group cardiovascular (Genetic Association Database)
Genes: APOA2

## cleft lip with or without cleft palate
disease cluster belonging to disease group developmental (Genetic Association Database)
Genes: MSX1, TGFB3

## heart failure; ventricular dysfunction, left; ventricular remodeling
disease cluster belonging to disease group cardiovascular (Genetic Association Database)
Genes: ADRB1, ADRB2

## alcoholism; iron overload; liver diseases, alcoholic
disease cluster belonging to disease group chemdependency (Genetic Association Database)
Genes: HFE

## arthritis, rheumatoid; pregnancy complications; puerperal disorders; recurrence; rheumatoid arthritis
disease cluster belonging to disease group immune (Genetic Association Database)
Genes: HLA-DQA1, HLA-DQB1, HLA-DRB1

## cholesterol status
disease cluster belonging to disease group metabolic (Genetic Association Database)
Genes: APOB

## coronary artery disease; diabetes mellitus, type 2;
disease cluster belonging to disease group cardiovascular (Genetic Association Database)
Genes: ACP1

## goiter; hearing loss, sensorineural; syndrome
disease cluster belonging to disease group unknown (Genetic Association Database)
Genes: SLC26A4

## breast neoplasms; mammary neoplasms; neoplasms, prostatic; ovarian neoplasm; ovarian neoplasms; prostatic neoplasms
disease cluster belonging to disease group cancer (Genetic Association Database)
Genes: BRCA1, BRCA2

## hemochromatosis; hiv infections; hiv-associated lipodystrophy syndrome
disease cluster belonging to disease group infection (Genetic Association Database)
Genes: HFE

## insulin sensitivity; insulin resistance
disease cluster belonging to disease group metabolic (Genetic Association Database)
Genes: PPARGC1A

## carcinoma, papillary; recurrence; thyroid neoplasms
disease cluster belonging to disease group cancer (Genetic Association Database)
Genes: BRAF, RET

## bche serum levels
disease cluster belonging to disease group metabolic (Genetic Association Database)
Genes: BCHE

## cell transformation, neoplastic; dna damage; lung neoplasms; neoplasm of lung
disease cluster belonging to disease group cancer (Genetic Association Database)
Genes: GSTM1, GSTP1, GSTT1, NAT2

## coronary artery disease; diabetes mellitus; hypertension; myocardial infarction
disease cluster belonging to disease group cardiovascular (Genetic Association Database)
Genes: GNB3

## breast neoplasms; hot flashes
disease cluster belonging to disease group cancer (Genetic Association Database)
Genes: CYP2D6

## idiopathic thrombotic thrombocytopenic purpura
disease cluster belonging to disease group immune (Genetic Association Database)
Genes: HLA-DQB1, HLA-DRB1, HLA-DRB3, HLA-DRB4

## enzyme activity
disease cluster belonging to disease group metabolic (Genetic Association Database)
Genes: CYP2A6, CYP3A7, SULT1A1

## retinal dystrophies; retinitis pigmentosa
disease cluster belonging to disease group vision (Genetic Association Database)
Genes: RBP1, RBP3, RGR

## response to antihypertensive therapy.
disease cluster belonging to disease group other (Genetic Association Database)
Genes: ERAP1

## fallopian tube neoplasms; ovarian neoplasm; ovarian neoplasms
disease cluster belonging to disease group cancer (Genetic Association Database)
Genes: BRCA1, BRCA2

## hypertension; blood pressure, arterial
disease cluster belonging to disease group cardiovascular (Genetic Association Database)
Genes: AGT, BDKRB2, CORIN, NOS3

## alveolar bone loss; chronic periodontitis; gingival hemorrhage; periodontal attachment loss
disease cluster belonging to disease group unknown (Genetic Association Database)
Genes: MBL2, MMP13

## asthma; helicobacter infections; hypersensitivity, immediate
disease cluster belonging to disease group immune (Genetic Association Database)
Genes: IL4

## carcinoma; nasopharyngeal neoplasms; neoplasm invasiveness
disease cluster belonging to disease group cancer (Genetic Association Database)
Genes: CXCL8

## enterocolitis, pseudomembranous; recurrence
disease cluster belonging to disease group unknown (Genetic Association Database)
Genes: CXCL8

